SOX2 18692474 ChIP-Seq MESCs Mouse
Mus musculus, Enrichr library ChEA 2022

Study: PMID:18692474
Set type: target genes near binding peaks of a transcription factor in ChIP experiments
Resource: https://maayanlab.cloud/chea3/

Genes (2302):
A4galt Aanat Aard Abca4 Abca6 Abcb8 Abcc1 Abcc4 Abcd3 Abcg1 Abcg2 Abhd11 Abhd14a Abhd14b Abhd4 Abl2 Acad8 Acbd3 Acbd4 Acly Acot1 Acot9 Acoxl Acp5 Acp6
Acsbg2 Acss1 Actc1 Actl7a Actl7b Actn1 Actn4 Actr1b Actr3b Actrt2 Acvr1b Adam19 Adam23 Adamtsl1 Adamtsl4 Adar Adcy1 Adcy4 Adh7 Adipor2 Adnp Adrb1 Adrb3 Agmat Agpat2
Agpat3 Agpat4 Agpat5 Agtrap Ahcy Ahnak Ahsa1 Aif1 Aire Ak5 Akap1 Akap12 Aldh16a1 Aldh1a2 Aldh2 Aldh3a1 Aldh3a2 Aldh4a1 Aldh7a1 Alg8 Alkbh8 Alox15 Alox5ap Aloxe3 Alpk3
Amacr Amd1 Amfr Amotl2 Amt Angpt1 Ank2 Ank3 Ankrd1 Ankrd10 Ankrd11 Ankrd13b Ankrd17 Ankrd23 Ankrd35 Ankrd52 Ankrd6 Anks4b Anln Anp32a Anxa11 Ap2m1 Ap3b1 Apba2 Aph1a
Apoa2 Apobec1 Apoc1 Apoc2 Apoc4 Apoe Appbp2 Aptx Aqp11 Aqp3 Aqp9 Aqr Arf6 Arhgap12 Arhgap17 Arhgap20 Arhgap10 Arhgap23 Arhgap24 Arhgap28 Arhgap8 Arhgdia Arhgef10 Arhgef10l Arhgef12
Arhgef18 Arhgef19 Arid1a Arid2 Arid3b Arid4b Arid5b Arih2 Arl13b Arl15 Arl6 Arl6ip5 Armc10 Armc5 Armcx1 Arnt Arrdc3 Arsa Asah1 Asah2 Asb1 Asb4 Ascc2 Ash2l Asns
Aspa Astn1 Asxl1 Atcay Atf6 Atg9b Atn1 Atp11a Atp1a1 Atp1a2 Atp1b1 Atp2a2 Atp2a3 Atp2b2 Atp6v1g3 Atp8a1 Atp8b2 Atp9a Atpaf2 Atrx Atxn1 Atxn2 Atxn7l1 Atxn7l3 Aurka
Aurkc Avpi1 B3galt4 B3gnt7 B4galnt3 B4galt1 B4galt5 B4galt6 Bace1 Bach1 Bag1 Baiap2 Baiap2l1 Banf1 Barhl1 Baz2a Baz2b Bcar1 Bcas1 Bcat1 Bcat2 Bcl2 Bcl2l11 Bcl2l14 Bcl3
Bcl6b Bcl7b Bcor Bcs1l Bdh2 Bdnf Becn1 Bet1 Blcap Blnk Bloc1s3 Bmf Bmi1 Bmpr1a Bmpr1b Bmx Bola2 Bphl Brca1 Brd8 Brms1 Bsdc1 Bst1 Bst2 Btd
Btf3l4 Btn2a2 Btrc Bub1 C1qtnf9 Cabyr Cachd1 Cacna1c Cacna2d1 Cacnb3 Cacnb4 Cacng3 Cacybp Calca Cald1 Calm1 Caln1 Camk2b Camk2n1 Canx Capn1 Capn5 Capns1 Capzb Cask
Casp3 Casp9 Casq2 Cbx1 Cbx3 Cbx5 Cbx7 Cbx8 Ccar1 Ccdc12 Ccdc124 Ccdc14 Ccdc28a Ccdc34 Ccdc38 Ccdc60 Ccdc63 Ccdc77 Ccdc83 Ccdc85a Ccdc85b Cckar Ccl25 Ccnc Ccnd3
Ccnt2 Cct3 Cd109 Cd14 Cd160 Cd2 Cd200r1 Cd22 Cd2bp2 Cd300lg Cd38 Cd47 Cd6 Cd68 Cd79a Cda Cdc14b Cdc25a Cdc42ep1 Cdc42ep3 Cdc42se1 Cdca3 Cdca4 Cdca5 Cdca8
Cdh1 Cdh10 Cdh13 Cdh3 Cdh6 Cdk2 Cdk2ap1 Cdk5 Cdkl3 Cdkl4 Cdkn1b Cdr2 Cds1 Cdsn Cdx1 Cdx4 Cdyl Cebpd Cebpe Cebpz Celsr3 Cenpa Cenpl Cenpm Cep164
Cep55 Cep68 Cept1 Cerkl Cfap263 Cfb Cfh Cflar Cfp Cgnl1 Chchd2 Chchd3 Chchd4 Chd2 Chd6 Chd7 Chd9 Chi3l1 Chml Chmp4c Chn2 Chrm4 Chst10 Chst8 Cic
Cidea Cimap1a Cish Ckap2 Ckap4 Ckb Cks1b Clcc1 Clcn3 Clcn6 Cldn14 Cldn2 Cldn4 Cldn5 Clec11a Clec12a Clic1 Clip3 Clk1 Clk4 Cln3 Cln5 Clpb Clps Clptm1
Cmas Cmtm5 Cmtm7 Cnga3 Cnih4 Cnn3 Cnot10 Cnot3 Cnpy1 Cntnap2 Coasy Cobl Coil Col17a1 Col4a1 Col4a2 Commd3 Commd4 Cops5 Cops6 Copz2 Coq10a Coq2 Coq5 Coro2b
Coro6 Cox4i1 Cox5a Cox6b2 Cox6c Cox7a1 Cox7b Cox7c Cox8a Cpe Cplx1 Cpsf4 Cpt1a Creb3l2 Creb3l4 Creld1 Crip1 Crip2 Cripto Crisp1 Crkl Crmp1 Crocc Crtac1 Cry1
Crygc Crygd Cryzl1 Csf2ra Csn3 Csnk1e Csnk1g2 Csnk2a1 Cspg5 Cspp1 Csrp1 Cst3 Cstf1 Cstf2t Cstf3 Ctbp2 Gip Ctdsp2 Cth Ctnnal1 Ctnnb1 Ctsb Ctsf Ctsw Cul4b
Cul5 Cwf19l2 Cxcr4 Cxxc5 Cyp11a1 Dab1 Dab2ip Dad1 Dalrd3 Dapk3 Dapp1 Dars2 Daxx Dbf4 Dcdc2a Dclre1c Dctn2 Dcun1d3 Ddah2 Ddc Ddi2 Ddit4 Ddit4l Ddr1 Ddx17
Ddx19b Ddx24 Ddx31 Ddx56 Ddx6 Dedd2 Def8 Defb1 Dennd2a Dennd2c Det1 Dgcr2 Dgke Dgkh Dgkq Cit Dhh Dhrs7b Dhx32 Dhx34 Dhx35 Dhx37 Dhx57 Dhx8 Dhx9
Dido1 Dip2b Dixdc1 Dkk1 Dlc1 Dlgap2 Dlgap3 Dll1 Dll4 Dlx6 Crp Dmd Dmkn Dmtn Dnajb6 Dnajc16 Dnajc6 Dnajc7 Dnd1 Dnmt3a Dnmt3b Dnmt3l Dock5 Dock7 Dock8
Dok2 Dolpp1 Dpagt1 Dpep3 Dpp4 Dpp6 Dppa2 Dppa3 Dppa4 Dppa5a Dpys Dpysl4 Drc8 Dst Dtna Dtnb Dtwd2 Dus1l Dus3l Dusp1 Dusp10 Dusp12 Dusp6 Dvl2 Dync1i2
Dync1li1 Dyrk3 Eaf2 Ebf1 Ebf2 Ebi3 Echdc2 Ect2 Edn2 Eea1 Eed Eef1a1 Eef1g Eef2 Eef2k Efhb Efhd2 Efna4 Efnb2 Efnb3 Efs Egf Egln3 Egr2 Egr3
Ehd1 Ehf Ehmt1 Ehmt2 Ei24 Eif1 Eif2ak2 Eif2d Eif4a1 Eif4a2 Elavl1 Elavl2 Elavl4 Ell2 Elmo1 Elovl6 Elovl7 Emb Emp2 Enah Enc1 Eno1 Enoph1 Enpp3 Enpp6
Entpd1 Epas1 Hlf Epb41l1 Epb41l3 Epb41l4a Epc1 Epc2 Epha1 Epha4 Ephb1 Ephb4 Ephx2 Epn2 Eras Ercc2 Ercc6 Espn Etaa1 Etfdh Etv1 Etv2 Etv4 Etv5 Etv6 Evc
Evc2 Exosc4 Exosc6 Ext1 Extl1 Eya1 Eya2 Ezh1 Ezh2 F13b F2rl1 Fabp1 Fabp3 Fah Farp1 Fasn Fbf1 Fblim1 Fbln1 Fbp1 Fbxl12 Fbxl13 Fbxl19 Fbxl3 Fbxo15
Fbxo2 Fbxo22 Fbxo27 Fbxo31 Fbxo32 Fbxo44 Fbxo47 Fbxo5 Fbxo6 Fbxo7 Fbxo9 Fbxw10 Fbxw9 Fdft1 Fem1a Fem1b Fezf2 Fgd1 Fgd4 Fgf17 Fgf4 Fgfbp1 Fgfr1 Fgfr2 Fgr
Fhit Fibp Fign Fkbp4 Fkbp7 Fkbp8 Flad1 Flcn Fli1 Flrt3 Flywch1 Fn1 Fnbp1 Fnbp4 Fndc1 Fndc3b Fndc4 Folr2 Fos Foxa2 Foxd1 Foxd2 Foxd4 Foxj1 Foxp1
Foxr1 Frat1 Frat2 Frem2 Frmd6 Frrs1 Frs2 Fryl Fscn1 Fsd1l Fstl1 Fubp3 Fundc1 Fut9 Fuz Rufy3 Fzd10 Fzd2 Fzd3 Fzd5 Fzd7 Fzd8 G6pc2 Gabarap Gabarapl2
Gabra6 Gabrp Gad1 Gad2 Gadd45a Gadd45b Gadd45g Galnt2 Galnt9 Galr2 Gapdh Gas1 Gas7 Gba2 Gbf1 Gbx2 Gcdh Gclc Gclm Gcm1 Gcnt1 Gcnt2 Rgs16 Gdf3 Gdf5
Gemin7 Gfod1 Gfpt2 Gga2 Ggps1 Ghrh Gimap4 Gipc1 Git1 Gja1 Gjb3 Gjb4 Gldc Gli2 Glod5 Glrx2 Gls2 Glt1d1 Gltp Glud1 Gmeb1 Gna11 Gna13 Gnai2 Gnas
Gnb5 Gng13 Gnl3l Gnpnat1 Gnrhr Golga7 Golph3 Golph3l Got1l1 Gpa33 Gpaa1 Gpatch3 Gpbp1l1 Gpc4 Gpc6 Gpkow Gpr108 Gpr141 Gpr142 Gpr157 Gpr179 Gpr19 Gpr45 Gprc5b Gps1
Gpt2 Gpx2 Gpx4 Gpx7 Gramd1a Grap2 Grhl2 Grik3 Grik4 Grm4 Grsf1 Gsc Gse1 Gsk3a Gsn Gspt1 Gsta3 Gsta4 Gstm3 Gtf2a1 Gtf2f2 Gtf2i Gtf2ird2 Gtf3c3 Gtf3c4
Gtpbp2 Gtpbp6 Gtse1 Gzf1 H6pd Hadh Hal Has3 Hat1 Havcr1 Hbegf Hbp1 Hbs1l Hdac1 Hdac6 Hdac9 Hddc3 Heatr1 Hectd3 Heg1 Helb Hells Helz Herc4 Hes7
Hesx1 Hexa Hexb Hhip Hif1an Hip1 Hivep3 Hk2 Hk3 Hmgb1 Hmgb3 Hmgcr Hmmr Hmox1 Hoxa1 Hoxb1 Hoxb13 Hoxc13 Hoxc5 Hoxc6 Hoxd12 Hoxd13 Hps3 Hs3st3b1 Hs6st1
Hs6st2 Hsd17b1 Hsd17b3 Hsdl2 Hsf2 Hsp90aa1 Hsp90ab1 Hspa12a Hspa1b Hspb1 Htr1d Htr3b Hyal1 Hyal2 Hyal3 Id1 Idh2 Idh3a Idua Ier2 Ier5l Ifi30 Ifi35 Ifitm1 Ifitm2
Ifitm3 Ifnar1 Ifnar2 Ifng Ifngr2 Ifrd2 Ift172 Igf1 Igf2bp2 Igf2bp3 Igfals Igfbp2 Igfbpl1 Igsf8 Il10 Il12b Il17d Il17rd Il2 Il20ra Il25 Il6st Ilf3 Impa2 Impdh2
Ina Ing4 Inha Inhbc Inmt Inppl1 Insl3 Rif1 Insm1 Invs Ipmk Iqck Ireb2 Irf1 Irx2 Irx5 Islr2 Itfg2 Itga1 Itga5 Itga9 Itgav Itgb3 Itgb8 Itpk1
Itpr1 Itsn1 Jag1 Jam2 Jam3 Jarid2 Jph3 Junb Jup Katnal2 Kbtbd2 Kbtbd8 Kcmf1 Kcna7 Kcnip2 Kcnj5 Kcnj6 Kcnj8 Kcnj9 Kcnk1 Kcnk5 Kcnn1 Kcnn2 Kcnq2 Kcnrg
Kcnt2 Kcnu1 Kctd2 Kctd3 Kctd4 Kctd6 Khdrbs3 Kif11 Kif13a Kif13b Kif18a Kif20a Kif21a Kif2c Kif3a Kif5a Kifc1 Kifc3 Kirrel2 Kit Klf12 Klf2 Klf3 Klf6 Klf7
Klf9 Klhdc3 Klhdc7a Klhl13 Klhl2 Klhl21 Klhl26 Klhl28 Klhl34 Klhl5 Klhl7 Mafa Kncn Krt12 Krt9 Krtap13-1 Krtap5-5 Kti12 L1td1 L2hgdh Lama1 Lamc2 Lap3 Laptm4a Laptm4b
Larp7 Lasp1 Lats2 Lcor Ldb1 Ldhal6b Ldhb Ldhd Lef1 Lefty1 Lefty2 Lemd1 Leng9 Leo1 Letmd1 Lfng Lgals2 Lgals9 Lgr4 Lhx3 Lhx5 Lima1 Lims1 Liph Lix1
Lman1 Lman2 Lmbr1 Lmbrd2 Lmnb2 Lmtk2 Lmx1b Lnpep Lonrf1 Lonrf2 Lpp Lrat Lrch4 Lrig1 Lrp2 Lrpap1 Lrrc15 Lrrc2 Lrrc28 Lrrc34 Lrrc36 Lrrc40 Lrrn2 Lrrtm3 Lsm10
Lsm2 Ltbr Luzp1 Ly6e Ly6g6c Ly75 Lypd3 Lypla1 Lyrm1 Lysmd3 Lzts2 M6pr Mad1l1 Mad2l1bp Mafb Maged1 Magi1 Magi3 Magoh Mamdc2 Manea Map2k1 Gck Map4k4 Gckr
Mapk12 Mapk15 Mapk4 Mapkap1 Mapkapk3 Mapkapk5 Ebf3 Marcks Mas1 Masp2 Mat2b Matn2 Matn3 Max Mbd3 Mbtps1 Mbtps2 Mc1r Mcf2 Mcf2l Mcl1 Mcm10 Mcm3 Mcts1 Mdc1
Mdga1 Mdk Mdm4 Mea1 Med18 Med25 Mef2b Mef2d Megf9 Meig1 Meis1 Mesp2 Mfng Mgat3 Mgat4c Mgat5b Mgrn1 Mib2 Midn Mif Mknk1 Mkrn1 Mllt11 Mllt6 Mlx
Mmachc Mmel1 Mmp11 Mme Mmp21 Mmp20 Mn1 Moap1 Mobp Mocos Mog Mogat1 Morc1 Morc3 Mov10 Mpdu1 Mpnd Mpzl1 Mras Mrfap1 Mrgpre Mrpl24 Mrpl36 Mrpl38 Mrpl45
Mrpl51 Mrps10 Mrps12 Mrps18b Mrps23 Mrps24 Mrps31 Ms4a10 Msh2 Msh5 Msh6 Msi1 Msln Msmb Msx1 Mtf2 Mtfr1 Mthfr Mtm1 Mtmr12 Mtmr9 Mtnr1a Mtrf1l Mtss1 Mtus1
Muc1 Musk Mvd Mxd3 Mybl1 Mybl2 Mybph Mycn Myd88 Myef2 Myh9 Myo18a Myo1e Myo1g Myo5c Myoz3 Myt1 Myt1l Nanog Nanos3 Napg Nav1 Nbr1 Ncam1 Ncf2
Ncoa3 Ncoa5 Ncoa7 Ncor1 Ncor2 Ndor1 Ndrg4 Ndst1 Ndufb4 Ndufb8 Ndufs6 Ndufv1 Ndufv2 Nedd4 Nedd4l Nefl Nes Neurl2 Neurod1 Neurog1 Neurog3 Nf2 Nfasc Nfat5 Nfatc2ip
Nfe2l2 Nfib Nfkbia Nfkbib Nfyb Nhsl1 Nicn1 Nid2 Ninj1 Ninj2 Nkiras2 Nkx2-2 Nkx2-4 Nkx6-2 Nmd3 Nme1 Nmu Nnmt Nnt Nod1 Nodal Arc Myc Nol6 Nol9 Nolc1
Notch1 Npas3 Npc1 Nphs1 Nptx2 Npy1r Nqo1 Nqo2 Nr0b1 Nr1h2 Nr1i3 Nr2f6 Tec Nr5a2 Nr6a1 Nrarp Nrbp2 Nrip1 Nrtn Nsf Nsmaf Nt5c2 Nt5dc2 Nt5e Ntn1
Ntng1 Ntng2 Nuak2 Nubpl Nucks1 Nudcd2 Nudt1 Nudt13 Nudt21 Nudt4 Nufip2 Nup35 Nup88 Nusap1 Nvl Nxn Nxph1 Nxph3 Nxph4 Nxt1 Oas2 Oaz1 Ogfod1 Ogt Oip5
Olfml2a Olfml2b Onecut1 Opn3 Id3 Osbpl11 Osbpl3 Osbpl6 Ostf1 Otop1 Otx2 Ovol2 Oxr1 Oxtr P4ha3 P4hb Pacs1 Pafah1b1 Pafah1b3 Pafah2 Pak1ip1 Palmd Parp1 Parp14 Parp16
Parp6 Pask Patz1 Pax6 Pbk Pcbp3 Pcbp4 Pccb Pcdhga1 Pcdhga12 Pcdhga2 Pcdhga3 Pcdhgb1 Pcdhgc5 Pcgf5 Pcmtd1 Pcolce2 Pcsk1n Pcyt1b Pdcd7 Pdcl Pdcl2 Pde1a Pde1b Pde4c
Pde7a Pde8a Pdgfa Pdgfc Pdhb Pdia4 Pdia6 Pdik1l Pdk1 Pdlim1 Pdlim4 Pdpk1 Pdpn Pdss1 Pdyn Pdzd4 Pdzd7 Pdzk1 Pecam1 Pef1 Peg10 Peg3 Peli3 Pelp1 Pepf
Per1 Per3 Pex11a Pfkfb4 Pfn1 Pgls Pgm2l1 Phactr1 Phactr3 Phc1 Phf12 Phf13 Phf19 Phf20 Phf21a Phf23 Phf3 Phip Phkg2 Phlda2 Phox2b Phtf2 Phyh Pi16 Pias3
Pias4 Pif1 Pigv Pih1d1 Pik3r2 Pim1 Pim2 Pim3 Pin4 Pink1 Pip5k1a Pipox Pir Pitpnc1 Pitx2 Pitx3 Pkia Pkmyt1 Pkn2 Pknox1 Pla2g10 Pla2g12b Pla2g1b Pla2g3 Pla2g4e
Pla2g5 Pla2g6 Plaur Plcd3 Plcd4 Plce1 Plcg2 Plcxd1 Pld3 Plekha1 Plekha2 Plekha3 Plekha7 Plekhf2 Plekhg3 Plekhm1 Plk3 Plod1 Plscr1 Plxdc1 Plxna2 Pmaip1 Pmpcb Pmvk Pnma2
Pnp Pnpla1 Pnrc1 Podxl Pofut2 Pold2 Poldip3 Polr2e Polr2j Polr3a Polr3gl Pomp Pomt1 Popdc3 Porcn Pou2f3 Pou5f1 Ppcdc Ppef2 Pphln1 Ppic Ppih Ppm1b Ppm1e Ppme1
Ppp1cc Ppp1r10 Ppp1r14a Ppp1r15b Ppp1r16b Ppp1r7 Ppp1r9a Ppp2r2d Pprc1 Ppt1 Prap1 Prcc Prcp Prdm10 Prdm14 Prdx2 Prdx6 Prep Mbp Prkag1 Prkar2a Prkci Prkcq Prkcsh Pkd2
Rax Prmt3 Prmt8 Prodh2 Proz Prpf18 Prps1 Prps2 Prr11 Prr13 Prrg4 Prrt3 Prss22 Prss33 Prtg Psip1 Psmd1 Psmd7 Psmd8 Ptbp2 Ptcd1 Ptch2 Pten Ptger2 Ptgfrn
Ptgis Ptgs1 Ptk2b Ptk7 Ptma Ptov1 Ptpn13 Ptpn18 Ptpn2 Ptpn6 Ptprf Ptprg Ptprz1 Pum1 Pura Pvr Qprt Qrich1 Qtman Rab11b Rab20 Rab24 Rab2b Rab30 Rab38
Rab3ip Rab4a Rab5b Rab8b Rabgap1l Rabgef1 Rabif Racgap1 Rad18 Rad23b Rag2 Rai1 Rai14 Ralb Ralbp1 Ralgds Rangap1 Rap1b Rapgef5 Rarg Rasgrp1 Rasl10b Rassf1 Rbak Rbbp5
Rbbp7 Rbl2 Rbm14 Rbm34 Rbms2 Rbpms2 Rcn1 Rcc2 Rcl1 Rcor2 Rdx Reep3 Reep5 Reg3g Renbp Reps1 Rerg Rest Retn Rev3l Rfc5 Rffl Rfng Rfwd3 Rfx2
Rfx4 Rfx5 Rfxank Rgma Rgmb Rgs14 Rgs6 Rgs9 Rhbdd2 Rhd Rhoa Rhob Rhod Rhof Rhou Rhpn2 Ric8b Riok2 Ripk3 Ripply1 Rnase11 Rnase12 Rnase4 Rnaseh2a Rnaseh2b
Rnasel Rnf10 Rnf125 Rnf13 Rnf138 Rnf167 Rnf180 Rnf182 Rnf32 Snurf Rnf40 Ror1 Rpap1 Rpe Rpia Rpl13a Rpl18 Rpl21 Rpl22 Rpl23 Rpl27 Rpl28 Rpl29 Rpl3 Rpl37a
Rpp25 Rprm Rps11 Rps14 Rps17 Rps18 Rps19 Rps21 Rps23 Rps26 Rps27l Rps3a1 Rps5 Rps7 Rps8 Rps9 Rragd Rras Rreb1 Rrm2 Rrn3 Rsbn1 Rtn3 Rtn4 Rtp4
Rttn Rusc2 Rxfp4 Rxra Rybp S100a1 S100a13 Saa1 Saa2 Sacs Sall2 Sall3 Sall4 Samm50 Sap30 Sars2 Sash1 Satb1 Saxo6 Sbsn Scamp5 Scarb2 Scgb1a1 Scgb3a1 Scgn
Schip1 Scn1a Scn3a Scn5a Scnn1a Scoc Scyl1 Sdc4 Sdcbp2 Sdf2 Sdhc Sdk1 Sec24b Sema3e Sema4b Sema6c Senp1 Senp2 Serinc5 Spic Serpinh1 Sertad2 Sesn2 Sesn3 Set
Setd1b Setx Sez6 Sf3b1 Sf3b5 Sfpq Sfrp4 Sftpd Sfxn1 Sgce Sgms2 Spp1 Sh2b1 Sh2d4b Sh3bp4 Sh3gl2 Shc1 Shc3 Shc4 She Shf Shkbp1 Shroom3 SI Sil1
Sipa1l1 Sirpa Sirt2 Six3 Six4 Skil Skp2 Slc12a2 Slc12a4 Slc12a7 Slc12a8 Slc12a9 Slc13a2 Slc15a1 Slc15a3 Slc15a4 Slc16a1 Slc16a11 Slc16a13 Slc16a2 Slc16a6 Slc1a3 Slc1a4 Slc1a5 Slc20a2
Slc22a7 Slc23a2 Slc25a1 Slc25a11 Slc25a13 Slc25a20 Slc25a25 Slc25a26 Slc25a36 Slc25a4 Slc25a40 Slc25a44 Slc26a1 Slc26a9 Slc27a2 Slc29a1 Slc2a3 Slc2a8 Slc30a2 Slc34a1 Slc35b4 Slc35e3 Slc35f2 Slc37a1 Slc37a4
Slc38a2 Slc38a4 Slc39a1 Slc39a14 Slc3a2 Slc41a2 Slc41a3 Slc43a1 Slc45a1 Slc45a4 Slc4a11 Slc4a2 Slc4a8 Slc4a9 Slc5a1 Slc5a11 Slc6a1 Slc6a15 Slc6a6 Slc6a7 Slc6a8 Slc7a3 Slc7a4 Slc7a5 Slc7a7
Slc7a8 Slc9a1 Slc9a2 Slc9a8 Slc9a9 Slco2a1 Slco4a1 Slco4c1 Slco5a1 Slmap Smad6 Smad7 Smarca2 Smarcad1 Smarcal1 Smarcd1 Smchd1 Smcr8 Smg7 Smndc1 Smpdl3b Sms Smug1 Smyd2 Snai1
Snai3 Snapc3 Snrpa Snrpg Snrpn Sntb2 Snx1 Snx10 Snx11 Snx13 Snx27 Snx4 Snx9 Soat1 Socs2 Socs3 Socs7 Sod2 Son Sorbs1 Sort1 Sox11 Sox13 Sox2 Sox21
Sox7 Sp3 Sp8 Sp9 Spaca5 Spag6 Spag9 Spats1 Spef1 Speg Sphk2 Spin1 Spint1 Spint4 Spire1 Spire2 Spred1 Spred2 Sprr2b Spry2 Spry4 Spsb1 Spsb2 Spsb4 Src
Srebf2 Srgap3 Srp68 Srpk1 Ss18 Ssbp3 Ssr2 Sstr4 St3gal4 St6gal1 St7 St8sia1 St8sia2 Stac2 Stag1 Stam Stambpl1 Stard8 Stat1 Stat3 Stat4 Steap2 Stk10 Stk35 Stk38
Stk38l Stk39 Stk4 Stk40 Stmn3 Stx3 Sugt1 Sulf1 Sulf2 Sult1a1 Sumo1 Sumo2 Sumo3 Supt6 Susd2 Syk Syncrip Syngr1 Syngr4 Synj2 Sypl2 Syt3 Syt7 Taar5 Taar6
Taf12 Taf5l Tal2 Tanc1 Tapbp Tas1r1 Tbc1d10b Tbc1d13 Tbc1d14 Tbc1d24 Tbc1d25 Tbc1d9 Tbce Tbl1x Tbl1xr1 Tbx15 Tbx4 Tbx6 Tbxas1 Tcap Tcea1 Tcea3 Tceal8 Tcerg1 Tcf20
Tcf3 Tcf4 Tcf7 Tcf7l2 Tcp11 Tcta Tdg Tdrd3 Tek Tesk2 Tex14 Tex2 Tex264 Tex9 Tfb1m Tfdp2 Tfpi Tgfbrap1 Tgif2 Tgm2 Thap2 Thbd Thbs2 Them4 Thra
Thyn1 Tial1 Ticam2 Tigd2 Timd4 Timm13 Timp1 Timp4 Tle1 Tle3 Tle4 Tle6 Tlk1 Tlr3 Tlr6 Tlx1 Tm4sf1 Tm4sf20 Tm7sf3 Tm9sf4 Tmbim1 Tmc5 Tmc7 Tmed1 Tmed10
Tmed4 Tmeff1 Tmem106a Tmem11 Tmem135 Tmem139 Tmem140 Tmem145 Tmem37 Tmem39a Tmem40 Tmem41b Tmem43 Tmem51 Tmem60 Tmem63a Tmem69 Tmem70 Tmem87b Tmem98 Tmod1 Tmod3 Tmsb10 Tnfrsf13c Tnfrsf18
Tnfrsf19 Tnfsf12 Tnfsfm13 Tnip1 Tnk1 Tnk2 Tnrc6b Tnrc6c Tns3 Tom1 Tom1l2 Tomm34 Tomm40 Tomm40l Top2a Top3a Top3b Tor3a Tox4 Tpd52 Tpi1 Tpm1 Tpm3 TPTE2 Tpx2
Traf3ip2 Traf7 Traip Trak1 Trappc6a Trem2 Trh Trib2 Trib3 Trim13 Trim2 Trim24 Trim25 Trim26 Trim28 Trim31 Trim34a Trim36 Trim40 Trim44 Trim47 Trim62 Trim71 Trim8 Trip10
Trip6 Trp53 Trpm7 Tsc22d1 Tsen2 Tshz2 Tspan11 Tspan17 Tspan32 Tssk3 Ttc1 Ttc12 Ttc23 Ttc5 Ttc9b Ttl Ttn Ttyh1 Tubb2b Tubb3 Tulp3 Tut1 Twf2 Twsg1 Txndc12
Txnip Tyro3 U2af2 Uaca Ubap2 Ubb Ube2b Ube2d3 Ube2e1 Ube2f Ube2g2 Ube2o Ube2r2 Ube4a Ubl3 Ubl5 Ubr2 Uck2 Ufm1 Ugcg Ugdh Ugp2 Uhrf2 Ulk1 Unc45a
Unc5b Ung Unk Upk1a Upp1 Urm1 Urod Usp1 Usp10 Usp14 Usp22 Usp28 Usp29 Usp3 Usp33 Usp37 Usp39 Usp48 Usp5 Utf1 Utrn Uxs1 Vamp1 Vangl2 Vav3
Vcp Vdac1 Vegfc Vezf1 Vgll4 Vim Vit Vkorc1 Vpreb1a Vpreb3 Vps18 Vps28 Vps36 Vps52 Wasf2 Wasf3 Wbp1 Wbp11 Wdr1 Wdr27 Wdr33 Wdr47 Wdr55 Wdr76 Wdr82
Wif1 Wnk1 Wnt5a Wsb1 Wtap Wwp1 Xkr5 Xpa Xpo7 Xrcc1 Xrcc5 Xrn2 Yars2 Ybx1 Yes1 Ypel2 Ypel3 Ypel5 Ywhae Ywhag Ywhaq Zbed3 Zbtb1 Zbtb12 Zbtb20
Zbtb22 Zbtb32 Zbtb34 Zbtb37 Zbtb38 Zbtb40 Zbtb41 Zbtb44 Zc3h11a Zc3h3 Zc3h8 Zc3hav1 Zc3hav1l Zcchc8 Zcchc9 Zcrb1 Zdhhc19 Zfand1 Zfand5 Zfhx2 Zfp1 Zfp36l1 Zfp36l2 Zfp41 Zfp42
Zfp57 Zfp64 Zfp82 Zfpl1 Zfr Zfyve1 Zfyve26 Zic2 Zic5 Zik1 Zkscan1 Zmat2 Zmat5 Zmym1 Zmynd10 Znhit3 Zranb3 Sp2 Zscan10 Zscan2 Zscan22 Zswim1 Zw10 Zwint Zyg11b
